Glenoid dysplasia
Homo sapiens, Human Phenotype Ontology gene annotations

Glenoid dysplasia is a developmental anomaly of the scapula that is characterized by a bony deficiency of the posteroinferior glenoid and the adjacent scapular neck.

Identifier: HP:6000934
Synonyms: Glenohumeral dysplasia
Parent terms: is a Abnormality of the glenoid fossa

Genes with this phenotype in their diseases (1):
- FGFR2 (fibroblast growth factor receptor 2): Apert syndrome (OMIM:101200)
